# Idiopathic Nephrotic Syndrome

Organism: Homo sapiens
Source: DisGeNET, all sources
Class: Disease or Syndrome

Score 0.3 or more (2):
- NPHS2 (NPHS2 stomatin family member, podocin)
- NPHS1 (NPHS1 adhesion molecule, nephrin)

Score 0.1 to 0.3 (1):
AXDND1

Score below 0.1, mostly text-mined (48):
ACE, ABCB1, TBC1D9, MS4A1, CD80, F5, HLA-DRB1, IL6, TLR3, TNF, CABIN1, KRT20, ACTN4, APOE, CD247, EDN1, EDNRA, FCGR2A, FCGR3A, FCGR3B, NR3C1, HLA-DQA1, HSP90AA1, IL1B, IL17A,
INS, LPA, MIF, MTHFR, PLG, POMC, PON1, REN, SOD2, TLR4, TPT1, TRPC6, UCHL1, SCGB1A1, FGF23, NR1I2, HPGDS, SOST, ACE2, IGAN1, CMIP, ESPN, RBM45

UMLS: C3496337
